Gene list: GOBP_TUBE_FORMATION
Species: Homo sapiens
Database: MSigDB 2026.2.Hs, GO biological process
Description: tube formation
Exact source: GO:0035148

Members (72):
- OSR1 (odd-skipped related transcription factor 1)
- PIK3CD (phosphatidylinositol-4,5-bisphosphate 3-kinase catalytic subunit delta)
- GRHL3 (grainyhead like transcription factor 3)
- SCRIB (scribble planar cell polarity protein)
- MMRN2 (multimerin 2)
- SKI (SKI proto-oncogene)
- BMP5 (bone morphogenetic protein 5)
- ATOH8 (atonal bHLH transcription factor 8)
- PODXL (podocalyxin like)
- EGF (epidermal growth factor)
- GREM1 (gremlin 1, DAN family BMP antagonist)
- COBL (cordon-bleu WH2 repeat protein)
- SEMA4C (semaphorin 4C)
- VASP (vasodilator stimulated phosphoprotein)
- PRICKLE1 (prickle planar cell polarity protein 1)
- TRAF6 (TNF receptor associated factor 6)
- PAX2 (paired box 2)
- VEGFA (vascular endothelial growth factor A)
- STIL (STIL centriolar assembly protein)
- MIR210 (microRNA 210)
- SIX1 (SIX homeobox 1)
- KDM2B (lysine demethylase 2B)
- LRP2 (LDL receptor related protein 2)
- EHF (ETS homologous factor)
- BCL10 (BCL10 immune signaling adaptor)
- SOX8 (SRY-box transcription factor 8)
- SPRY1 (sprouty RTK signaling antagonist 1)
- GATA3 (GATA binding protein 3)
- ITGB1BP1 (integrin subunit beta 1 binding protein 1)
- BMP7 (bone morphogenetic protein 7)
- HOXA1 (homeobox A1)
- IRX2 (iroquois homeobox 2)
- VANGL2 (VANGL planar cell polarity protein 2)
- NOTCH1 (notch receptor 1)
- DAB2IP (DAB2 interacting protein)
- FUZ (fuzzy planar cell polarity protein)
- DEAF1 (DEAF1 transcription factor)
- MTHFR (methylenetetrahydrofolate reductase)
- TGFB2 (transforming growth factor beta 2)
- IRX1 (iroquois homeobox 1)
- PROX1 (prospero homeobox 1)
- RALA (RAS like proto-oncogene A)
- BMP4 (bone morphogenetic protein 4)
- IRX3 (iroquois homeobox 3)
- YWHAZ (tyrosine 3-monooxygenase/tryptophan 5-monooxygenase activation protein zeta)
- SLC39A12 (solute carrier family 39 member 12)
- GDNF (glial cell derived neurotrophic factor)
- LMO4 (LIM domain only 4)
- TGFB1 (transforming growth factor beta 1)
- FGFR2 (fibroblast growth factor receptor 2)
- SIX4 (SIX homeobox 4)
- PTCH1 (patched 1)
- MTHFD1L (methylenetetrahydrofolate dehydrogenase (NADP+ dependent) 1 like)
- HES5 (hes family bHLH transcription factor 5)
- PAX8 (paired box 8)
- TSC2 (TSC complex subunit 2)
- TCAP (titin-cap)
- PLXNB2 (plexin B2)
- NOG (noggin)
- PHACTR4 (phosphatase and actin regulator 4)
- IFT122 (intraflagellar transport 122)
- FOLR1 (folate receptor alpha)
- FGF2 (fibroblast growth factor 2)
- DVL2 (dishevelled segment polarity protein 2)
- DLC1 (DLC1 Rho GTPase activating protein)
- MTHFD1 (methylenetetrahydrofolate dehydrogenase, cyclohydrolase and formyltetrahydrofolate synthetase 1)
- SDCCAG8 (SHH signaling and ciliogenesis regulator SDCCAG8)
- GRHL2 (grainyhead like transcription factor 2)
- BBS4 (Bardet-Biedl syndrome 4)
- CEP290 (centrosomal protein 290)
- SOX9 (SRY-box transcription factor 9)
- CELSR1 (cadherin EGF LAG seven-pass G-type receptor 1)
